Organism: Macaca mulatta
Source: Gene Ontology annotations
Aspect: molecular function
Evidence codes: IEA electronic annotation

Genes annotated directly (1):
- ELAVL4 (ELAV like RNA binding protein 4): enables, IEA

GO term: pre-mRNA intronic pyrimidine-rich binding
Binding to a pyrimidine-rich (CU-rich) intronic sequence of a pre-messenger RNA (pre-mRNA).
Identifier: GO:0097158
Synonyms: pre-messenger RNA intronic pyrimidine-rich binding
Parent terms: is a pre-mRNA intronic binding
